Organism: Mus musculus (genes given as human orthologs)
Source: Harmonizome dataset ENCODE Transcription Factor Binding Site Profiles (part 4 of 4)
Set type: transcription factor binding site profile
Association: gene-transcription factor binding site profile associations by binding of transcription factor near transcription start site of gene in cell line
Measurement: transcription factor DNA-binding by ChIP-seq

Genes, continued:
SLC27A4, SLC29A2, SLC29A3, SLC2A1, SLC2A3, SLC2A4, SLC2A5, SLC2A6, SLC2A8, SLC30A1, SLC30A3, SLC30A4, SLC30A5, SLC30A6, SLC30A7, SLC30A9, SLC31A1, SLC31A2, SLC33A1, SLC33A2, SLC35A1, SLC35A2, SLC35A3, SLC35A4, SLC35A5,
SLC35B1, SLC35B2, SLC35B3, SLC35B4, SLC35C1, SLC35D1, SLC35D2, SLC35D3, SLC35D4, SLC35E1, SLC35E2A, SLC35E3, SLC35E4, SLC35F2, SLC35F5, SLC35F6, SLC35G1, SLC35H1, SLC36A1, SLC36A4, SLC37A1, SLC37A2, SLC37A3, SLC37A4, SLC38A1,
SLC38A10, SLC38A12, SLC38A2, SLC38A6, SLC38A7, SLC38A9, SLC39A1, SLC39A11, SLC39A13, SLC39A14, SLC39A4, SLC39A6, SLC39A7, SLC39A8, SLC39A9, SLC3A2, SLC41A1, SLC41A2, SLC41A3, SLC43A1, SLC43A2, SLC43A3, SLC44A1, SLC44A2, SLC44A4,
SLC45A3, SLC46A1, SLC46A3, SLC48A1, SLC49A4, SLC4A11, SLC4A1AP, SLC4A2, SLC4A7, SLC4A8, SLC50A1, SLC52A2, SLC5A3, SLC5A6, SLC60A1, SLC61A1, SLC66A1, SLC66A2, SLC66A3, SLC67A1, SLC6A4, SLC6A5, SLC6A6, SLC6A8, SLC6A9,
SLC71A1, SLC71A2, SLC75A1, SLC7A1, SLC7A3, SLC7A5, SLC7A6, SLC7A6OS, SLC7A7, SLC7A8, SLC8B1, SLC9A1, SLC9A4, SLC9A5, SLC9A6, SLC9A7, SLC9A8, SLC9B2, SLC9D1, SLCO5A1, SLF1, SLF2, SLFN12, SLFN13, SLIRP,
SLK, SLMAP, SLTM, SLU7, SLX1B, SLX4, SLX4IP, SLX9, SMAD2, SMAD3, SMAD4, SMAD5, SMAD6, SMAD7, SMAD9, SMAGP, SMAP1, SMAP2, SMARCA2, SMARCA4, SMARCA5, SMARCAD1, SMARCAL1, SMARCB1, SMARCC1,
SMARCC2, SMARCD1, SMARCD2, SMARCE1, SMC1A, SMC2, SMC3, SMC4, SMC5, SMC6, SMCHD1, SMCR8, SMDT1, SMG1, SMG5, SMG6, SMG7, SMG8, SMG9, SMIM11, SMIM12, SMIM13, SMIM14, SMIM15, SMIM19,
SMIM20, SMIM3, SMIM5, SMIM7, SMIM8, SMN1, SMNDC1, SMOX, SMPD1, SMPD2, SMPD3, SMPD4, SMPD5, SMPDL3A, SMPDL3B, SMS, SMTN, SMU1, SMUG1, SMURF1, SMURF2, SMYD2, SMYD3, SMYD4, SMYD5,
SNAI1, SNAI2, SNAI3, SNAP23, SNAP25, SNAP29, SNAP47, SNAPC1, SNAPC2, SNAPC3, SNAPC4, SNAPC5, SNAPIN, SND1, SNF8, SNHG1, SNHG10, SNHG12, SNHG5, SNHG6, SNHG7, SNHG8, SNHG9, SNIP1, SNN,
SNORA16A, SNORA17A, SNORA17B, SNORA21, SNORA24, SNORA26, SNORA33, SNORA3A, SNORA41, SNORA44, SNORA52, SNORA61, SNORA62, SNORA64, SNORA65, SNORA68, SNORA69, SNORA70, SNORA74A, SNORA78, SNORA7A, SNORD100, SNORD104, SNORD110, SNORD12,
SNORD15A, SNORD19, SNORD1A, SNORD1B, SNORD1C, SNORD2, SNORD22, SNORD32A, SNORD33, SNORD34, SNORD35A, SNORD35B, SNORD37, SNORD38A, SNORD42A, SNORD42B, SNORD43, SNORD45B, SNORD47, SNORD49A, SNORD49B, SNORD4A, SNORD52, SNORD55, SNORD57,
SNORD58B, SNORD61, SNORD65, SNORD68, SNORD69, SNORD72, SNORD73A, SNORD73B, SNORD83B, SNORD87, SNORD93, SNORD96A, SNORD99, SNRK, SNRNP200, SNRNP25, SNRNP27, SNRNP35, SNRNP40, SNRNP48, SNRNP70, SNRPA, SNRPA1, SNRPB, SNRPB2,
SNRPC, SNRPD1, SNRPD2, SNRPD3, SNRPE, SNRPF, SNRPG, SNTB2, SNU13, SNUPN, SNW1, SNX1, SNX10, SNX11, SNX12, SNX13, SNX14, SNX15, SNX16, SNX17, SNX18, SNX19, SNX2, SNX20, SNX21,
SNX22, SNX24, SNX27, SNX29, SNX3, SNX30, SNX32, SNX33, SNX4, SNX6, SNX8, SNX9, SOAT1, SOCS1, SOCS2, SOCS3, SOCS4, SOCS5, SOCS6, SOCS7, SOD1, SOD2, SON, SORBS1, SORD,
SORT1, SOS1, SOS2, SOSTDC1, SOWAHC, SP1, SP110, SP140, SP2, SP3, SP4, SPA17, SPACA9, SPAG1, SPAG4, SPAG5, SPAG7, SPAG9, SPART, SPAST, SPATA1, SPATA13, SPATA17, SPATA2, SPATA24,
SPATA2L, SPATA32, SPATA33, SPATA6, SPATA7, SPATS1, SPATS2, SPC24, SPC25, SPCS1, SPCS2, SPCS3, SPDL1, SPDYA, SPECC1, SPECC1L, SPEF1, SPEF2, SPEN, SPG11, SPG21, SPG7, SPHK1, SPHK2, SPI1,
SPIB, SPICE1, SPIDR, SPIN1, SPIN4, SPINDOC, SPINT2, SPIRE2, SPMIP4, SPNS1, SPOP, SPOPL, SPOUT1, SPPL2A, SPPL2B, SPPL3, SPR, SPRED1, SPRED2, SPRED3, SPRING1, SPRTN, SPRY4, SPRYD3, SPRYD4,
SPRYD7, SPSB1, SPSB2, SPSB3, SPTAN1, SPTB, SPTBN4, SPTLC1, SPTLC2, SPTSSA, SPTY2D1, SQLE, SQSTM1, SRA1, SRBD1, SRD5A1, SRD5A3, SREBF1, SREBF2, SREK1IP1, SRF, SRFBP1, SRGAP2, SRGAP3, SRM,
SRP14, SRP19, SRP68, SRP72, SRP9, SRPK1, SRPK2, SRPK3, SRPRA, SRPRB, SRR, SRRD, SRRM1, SRRM2, SRRT, SRSF1, SRSF10, SRSF11, SRSF2, SRSF3, SRSF4, SRSF5, SRSF6, SRSF7, SRSF9,
SS18, SS18L1, SS18L2, SSB, SSBP1, SSBP2, SSBP3, SSBP4, SSH1, SSH2, SSMEM1, SSNA1, SSR1, SSR2, SSR3, SSR4, SSRP1, SST, SSX2IP, ST13, ST14, ST3GAL1, ST3GAL2, ST3GAL3, ST3GAL4,
ST3GAL5, ST3GAL6, ST6GAL1, ST6GALNAC4, ST7, ST7L, ST8SIA4, ST8SIA5, ST8SIA6, STAB1, STAG1, STAG2, STAM, STAM2, STAMBP, STAMBPL1, STARD10, STARD3, STARD3NL, STARD4, STARD5, STARD6, STARD7, STAT1, STAT2,
STAT3, STAT4, STAT5A, STAT5B, STAT6, STAU1, STAU2, STBD1, STEAP4, STEEP1, STIL, STIM1, STIM2, STIMATE, STING1, STIP1, STK10, STK11, STK11IP, STK16, STK17B, STK24, STK25, STK3, STK32A,
STK32C, STK35, STK36, STK38, STK38L, STK4, STK40, STKLD1, STMN1, STOM, STOML2, STOX1, STPG1, STRA13, STRADA, STRADB, STRAP, STRIP1, STRIP2, STRN, STRN3, STRN4, STT3A, STT3B, STUB1,
STUM, STX11, STX12, STX16, STX17, STX18, STX1A, STX4, STX5, STX6, STX7, STX8, STXBP1, STXBP2, STXBP3, STXBP4, STXBP5, STXBP5L, STYX, STYXL1, SUB1, SUCLA2, SUCLG1, SUCLG2, SUCO,
SUDS3, SUFU, SUGCT, SUGP1, SUGP2, SUGT1, SUMF1, SUMF2, SUMO1, SUMO2, SUMO3, SUN1, SUN2, SUOX, SUPT16H, SUPT3H, SUPT4H1, SUPT5H, SUPT6H, SUPT7L, SUPV3L1, SURF1, SURF2, SURF4, SURF6,
SUSD6, SUV39H1, SUV39H2, SUZ12, SV2A, SVOP, SWI5, SWSAP1, SWT1, SYAP1, SYF2, SYK, SYMPK, SYN1, SYN3, SYNCRIP, SYNE2, SYNE3, SYNGR2, SYNGR3, SYNGR4, SYNJ1, SYNJ2, SYNJ2BP, SYNPO,
SYNRG, SYP, SYPL1, SYS1, SYT4, SYT6, SYTL1, SYVN1, SZRD1, SZT2, TAB1, TAB2, TAB3, TACC1, TACC3, TACO1, TADA1, TADA2A, TADA2B, TADA3, TAF1, TAF10, TAF11, TAF12, TAF13,
TAF15, TAF1B, TAF1C, TAF2, TAF3, TAF4, TAF4B, TAF5, TAF5L, TAF6, TAF6L, TAF7, TAF8, TAF9, TAF9B, TAFAZZIN, TAGLN2, TALDO1, TAMALIN, TAMM41, TANC2, TANGO2, TANGO6, TANK, TAOK1,
TAOK2, TAOK3, TAP1, TAP2, TAPBP, TAPBPL, TAPT1, TARBP1, TARBP2, TARDBP, TARS1, TARS2, TARS3, TAS2R38, TASL, TASOR, TASP1, TATDN1, TATDN2, TATDN3, TAX1BP1, TAX1BP3, TBC1D1, TBC1D10A, TBC1D10B,
TBC1D10C, TBC1D12, TBC1D13, TBC1D15, TBC1D16, TBC1D17, TBC1D19, TBC1D20, TBC1D22A, TBC1D22B, TBC1D23, TBC1D24, TBC1D25, TBC1D2B, TBC1D31, TBC1D32, TBC1D4, TBC1D5, TBC1D7, TBC1D8, TBC1D8B, TBC1D9, TBC1D9B, TBCA, TBCB,
TBCC, TBCCD1, TBCE, TBCEL, TBCK, TBK1, TBKBP1, TBL1X, TBL1XR1, TBL2, TBL3, TBP, TBPL1, TBX15, TBX6, TCAIM, TCEA1, TCEAL9, TCEANC, TCEANC2, TCERG1, TCERG1L, TCF12, TCF19, TCF25,
TCF3, TCF4, TCF7, TCHP, TCIRG1, TCN2, TCOF1, TCP1, TCP11, TCP11L1, TCP11L2, TCP11X2, TCTA, TCTN1, TCTN3, TDG, TDP1, TDP2, TDRD3, TEAD3, TEC, TECPR1, TECPR2, TECR, TEDC1,
TEDC2, TEFM, TELO2, TEN1, TENT2, TENT4A, TENT4B, TENT5A, TENT5B, TENT5C, TEP1, TEPSIN, TERC, TERF1, TERF2, TERF2IP, TERT, TESK1, TESK2, TESMIN, TET2, TET3, TEX10, TEX13B, TEX14,
TEX2, TEX22, TEX261, TEX264, TEX30, TEX9, TFAM, TFAP4, TFB1M, TFB2M, TFCP2, TFDP1, TFDP2, TFE3, TFEB, TFG, TFIP11, TFPT, TFR2, TFRC, TGDS, TGFB1, TGFB3, TGFBR1, TGFBR2,
TGFBR3, TGFBRAP1, TGIF2, TGOLN2, TGS1, THADA, THAP1, THAP11, THAP12, THAP2, THAP3, THAP4, THAP6, THAP7, THBS3, THEM4, THEM6, THEMIS2, THG1L, THNSL1, THOC1, THOC2, THOC3, THOC5, THOC6,
THOC7, THOP1, THRA, THRAP3, THRB, THSD1, THTPA, THUMPD1, THUMPD2, THUMPD3, THYN1, TIA1, TIAL1, TIAM2, TICAM1, TICAM2, TICRR, TIFA, TIGAR, TIGD2, TIGD3, TIGD5, TIGIT, TIMCC, TIMELESS,
TIMM10, TIMM10B, TIMM13, TIMM17A, TIMM17B, TIMM21, TIMM22, TIMM23, TIMM29, TIMM44, TIMM50, TIMM8A, TIMM8B, TIMM9, TIMMDC1, TINF2, TIPARP, TIPE1, TIPE2, TIPIN, TIPRL, TIRAP, TJAP1, TK1, TK2,
TKFC, TKT, TLCD1, TLCD3A, TLCD5, TLE3, TLE4, TLE5, TLE6, TLK1, TLK2, TLN1, TLNRD1, TLR1, TLR2, TLR3, TLR4, TLR6, TLR7, TLR9, TM2D1, TM2D2, TM2D3, TM4SF19, TM7SF2,
TM7SF3, TM9SF1, TM9SF2, TM9SF3, TM9SF4, TMA16, TMA7, TMBIM1, TMBIM4, TMBIM6, TMC6, TMC8, TMCC1, TMCO1, TMCO4, TMCO6, TMED1, TMED10, TMED2, TMED3, TMED4, TMED5, TMED7, TMED8, TMED9,
TMEFF1, TMEM100, TMEM101, TMEM102, TMEM106A, TMEM106B, TMEM107, TMEM109, TMEM11, TMEM115, TMEM116, TMEM120A, TMEM120B, TMEM123, TMEM126A, TMEM126B, TMEM127, TMEM128, TMEM129, TMEM131, TMEM131L, TMEM134, TMEM135, TMEM138, TMEM140,
TMEM141, TMEM143, TMEM144, TMEM147, TMEM14A, TMEM14C, TMEM154, TMEM158, TMEM161A, TMEM161B, TMEM163, TMEM164, TMEM165, TMEM167A, TMEM167B, TMEM168, TMEM169, TMEM17, TMEM170B, TMEM175, TMEM176A, TMEM176B, TMEM177, TMEM179B, TMEM18,
TMEM183A, TMEM184B, TMEM184C, TMEM185A, TMEM185B, TMEM186, TMEM191C, TMEM192, TMEM198, TMEM198B, TMEM201, TMEM203, TMEM208, TMEM209, TMEM214, TMEM216, TMEM217, TMEM218, TMEM219, TMEM220, TMEM221, TMEM222, TMEM223, TMEM229B, TMEM230,
TMEM231, TMEM234, TMEM237, TMEM238, TMEM242, TMEM243, TMEM245, TMEM247, TMEM25, TMEM250, TMEM253, TMEM255A, TMEM256, TMEM258, TMEM260, TMEM263, TMEM266, TMEM268, TMEM33, TMEM35B, TMEM38A, TMEM38B, TMEM39B, TMEM41A, TMEM41B,
TMEM42, TMEM43, TMEM44, TMEM45A, TMEM50A, TMEM50B, TMEM51, TMEM53, TMEM59, TMEM59L, TMEM60, TMEM62, TMEM63A, TMEM63B, TMEM64, TMEM65, TMEM67, TMEM68, TMEM69, TMEM70, TMEM79, TMEM80, TMEM82, TMEM86A, TMEM87A,
TMEM87B, TMEM94, TMEM95, TMEM97, TMEM9B, TMF1, TMOD1, TMOD2, TMOD3, TMPO, TMPPE, TMSB10, TMSB4X, TMT1A, TMTC4, TMUB1, TMUB2, TMX1, TMX2, TMX4, TNF, TNFAIP1, TNFAIP8, TNFRSF12A, TNFRSF14,
TNFRSF1B, TNFRSF8, TNFSF11, TNFSF14, TNFSF15, TNFSF8, TNFSF9, TNIP1, TNIP2, TNK2, TNKS, TNKS2, TNNI2, TNNI3K, TNPO1, TNPO2, TNPO3, TNRC18, TNRC6A, TNRC6B, TNRC6C, TNS3, TOB1, TOB2, TOE1,
TOGARAM1, TOLLIP, TOM1, TOM1L2, TOMM20, TOMM22, TOMM34, TOMM40, TOMM40L, TOMM5, TOMM6, TOMM7, TOMM70, TONSL, TOP1MT, TOP2A, TOP2B, TOP3A, TOP3B, TOPBP1, TOPORS, TOR1A, TOR1AIP1, TOR1AIP2, TOR1B,
TOR2A, TOR3A, TOR4A, TOX3, TOX4, TP53, TP53BP1, TP53BP2, TP53I11, TP53I13, TP53INP1, TP53INP2, TP53RK, TP63, TP73, TPBGL, TPCN1, TPD52, TPGS1, TPH2, TPI1, TPK1, TPM4, TPMT, TPO,
TPP1, TPP2, TPPP, TPR, TPRA1, TPRG1L, TPRKB, TPRN, TPST2, TPT1, TPX2, TRA2A, TRA2B, TRABD, TRADD, TRAF1, TRAF2, TRAF3, TRAF3IP2, TRAF3IP3, TRAF4, TRAF5, TRAF6, TRAF7, TRAFD1,
TRAIP, TRAK2, TRAM1, TRAM2, TRAP1, TRAPPC1, TRAPPC10, TRAPPC11, TRAPPC12, TRAPPC13, TRAPPC14, TRAPPC2, TRAPPC2L, TRAPPC3, TRAPPC4, TRAPPC5, TRAPPC6A, TRAPPC6B, TRAPPC8, TRAPPC9, TRDMT1, TREML2, TRERF1, TREX1, TRIAP1,
TRIB1, TRIB2, TRIB3, TRIM11, TRIM13, TRIM14, TRIM2, TRIM23, TRIM24, TRIM25, TRIM26, TRIM27, TRIM28, TRIM29, TRIM3, TRIM32, TRIM33, TRIM35, TRIM37, TRIM39, TRIM41, TRIM44, TRIM45, TRIM46, TRIM5,
TRIM56, TRIM59, TRIM62, TRIM65, TRIM67, TRIM68, TRIM7, TRIM8, TRIM9, TRIP10, TRIP11, TRIP12, TRIP13, TRIP4, TRIR, TRIT1, TRMO, TRMT1, TRMT10A, TRMT10B, TRMT10C, TRMT11, TRMT112, TRMT1L, TRMT2A,
TRMT2B, TRMT44, TRMT5, TRMT6, TRMT61A, TRMT61B, TRMU, TRNAU1AP, TRNT1, TROAP, TRPC2, TRPC4AP, TRPM4, TRPM7, TRPT1, TRPV2, TRRAP, TRUB1, TRUB2, TSACC, TSC1, TSC2, TSC22D2, TSC22D3, TSC22D4,
TSEN15, TSEN2, TSEN34, TSEN54, TSFM, TSG101, TSGA10, TSHR, TSHZ1, TSKU, TSLIG1, TSLIG2, TSLIG3A, TSLIG3B, TSLIG3C, TSN, TSNAX, TSNAXIP1, TSPAN13, TSPAN14, TSPAN17, TSPAN18, TSPAN2, TSPAN3, TSPAN31,
TSPAN32, TSPAN33, TSPAN4, TSPAN5, TSPO, TSPYL1, TSPYL2, TSPYL3, TSPYL4, TSR1, TSR2, TSR3, TSSC4, TSSK6, TST, TSTD2, TSTD3P, TTBK2, TTC1, TTC12, TTC13, TTC14, TTC16, TTC17, TTC19,
TTC21A, TTC23, TTC27, TTC28, TTC3, TTC32, TTC33, TTC38, TTC39B, TTC39C, TTC4, TTC5, TTC7A, TTC7B, TTC8, TTC9B, TTC9C, TTF1, TTF2, TTI2, TTK, TTL, TTLL1, TTLL11, TTLL12,
TTLL4, TTLL5, TTLL7, TTLL9, TTPAL, TTYH3, TUBA1A, TUBA1B, TUBA1C, TUBA4A, TUBB, TUBB2A, TUBB2B, TUBB3, TUBB4B, TUBB6, TUBD1, TUBE1, TUBG1, TUBG2, TUBGCP2, TUBGCP3, TUBGCP4, TUBGCP5, TUBGCP6,
TUFM, TUG1, TULP3, TULP4, TUSC2, TUSC3, TUT1, TUT4, TUT7, TVP23A, TVP23B, TWF1, TWF2, TWNK, TWSG1, TXLNA, TXLNB, TXLNG, TXN, TXN2, TXNDC11, TXNDC12, TXNDC15, TXNDC16, TXNDC17,
TXNDC5, TXNDC9, TXNIP, TXNL1, TXNL4A, TXNL4B, TXNRD2, TXNRD3, TYK2, TYMS, TYRO3, TYSND1, TYW1, TYW2, TYW3, TYW5, U2AF1, U2AF1L4, U2AF2, U2SURP, UAP1, UAP1L1, UBA1, UBA2, UBA3,
UBA5, UBA52, UBA6, UBA7, UBAC1, UBAC2, UBALD1, UBALD2, UBAP1, UBAP2, UBAP2L, UBASH3B, UBB, UBC, UBE2A, UBE2B, UBE2C, UBE2D1, UBE2D2, UBE2D3, UBE2E1, UBE2E3, UBE2F, UBE2G1, UBE2G2,
UBE2H, UBE2I, UBE2J1, UBE2K, UBE2L3, UBE2L6, UBE2M, UBE2N, UBE2O, UBE2Q1, UBE2Q2, UBE2R2, UBE2S, UBE2T, UBE2V1, UBE2V2, UBE2W, UBE2Z, UBE3A, UBE3B, UBE3C, UBE3D, UBE4A, UBE4B, UBFD1,
UBIAD1, UBL3, UBL4A, UBL5, UBL7, UBLCP1, UBN1, UBN2, UBOX5, UBP1, UBQLN1, UBQLN4, UBR1, UBR2, UBR3, UBR4, UBR5, UBR7, UBTD1, UBTD2, UBTF, UBXN1, UBXN11, UBXN2A, UBXN2B,
UBXN4, UBXN6, UBXN7, UBXN8, UCHL3, UCHL5, UCK1, UCK2, UCP2, UEVLD, UFC1, UFD1, UFL1, UFM1, UFSP1, UFSP2, UGCG, UGDH, UGGT1, UGP2, UHMK1, UHRF1, UHRF2, UIMC1, ULK1,
ULK2, ULK3, ULK4, UMPS, UNC119, UNC119B, UNC13A, UNC13D, UNC45A, UNC50, UNC93B1, UNG, UNK, UNKL, UPF1, UPF2, UPF3A, UPF3B, UPRT, UQCC1, UQCC2, UQCC3, UQCC4, UQCC5, UQCC6,
UQCR10, UQCR11, UQCRB, UQCRC1, UQCRC2, UQCRFS1, UQCRH, UQCRQ, URB1, URGCP, URI1, URM1, UROD, UROS, USB1, USE1, USF1, USF2, USF3, USHBP1, USO1, USP1, USP10, USP12, USP14,
USP15, USP16, USP19, USP2, USP20, USP21, USP22, USP24, USP25, USP27X, USP28, USP3, USP30, USP31, USP32, USP33, USP34, USP36, USP38, USP39, USP4, USP40, USP42, USP44, USP45,
USP46, USP47, USP48, USP49, USP5, USP51, USP6NL, USP7, USP8, USP9X, USPL1, UTP11, UTP14A, UTP14C, UTP15, UTP18, UTP20, UTP23, UTP25, UTP3, UTP4, UTP6, UVRAG, UVSSA, UXS1,
UXT, VAC14, VAMP1, VAMP2, VAMP3, VAMP4, VAMP8, VANGL2, VAPA, VAPB, VARS1, VARS2, VASN, VASP, VAT1, VAV1, VAV2, VBP1, VCF1, VCL, VCP, VCPIP1, VCPKMT, VDAC1, VDAC2,
VDAC3, VDR, VEGFA, VEGFB, VEZF1, VEZT, VGF, VGLL4, VHL, VIM, VIPAS39, VIRMA, VKORC1L1, VMA12, VMA21, VMA22, VMAC, VMO1, VMP1, VPREB1, VPREB3, VPS11, VPS13A, VPS13B, VPS13C,
VPS16, VPS18, VPS25, VPS26A, VPS26B, VPS26C, VPS28, VPS29, VPS33A, VPS33B, VPS35, VPS35L, VPS36, VPS37A, VPS37C, VPS37D, VPS39, VPS41, VPS45, VPS4A, VPS4B, VPS50, VPS51, VPS52, VPS53,
VPS54, VPS72, VPS8, VPS9D1, VRK1, VRK2, VRK3, VSIG10, VSIR, VSTM2L, VTA1, VTI1B, VTN, VWA5A, VWA8, VWC2L, WAC, WAPL, WARS1, WARS2, WAS, WASF1, WASF2, WASHC1, WASHC3,
WASHC4, WASHC5, WASL, WBP1, WBP11, WBP1L, WBP2, WBP4, WDCP, WDFY1, WDFY2, WDFY4, WDHD1, WDPCP, WDR1, WDR12, WDR13, WDR18, WDR19, WDR20, WDR24, WDR25, WDR26, WDR27, WDR3,
WDR31, WDR33, WDR35, WDR36, WDR37, WDR38, WDR4, WDR41, WDR43, WDR45, WDR46, WDR47, WDR48, WDR5, WDR53, WDR54, WDR55, WDR59, WDR5B, WDR6, WDR62, WDR7, WDR70, WDR73, WDR74,
WDR75, WDR76, WDR77, WDR81, WDR82, WDR83, WDR89, WDR90, WDR91, WDR93, WDSUB1, WDTC1, WEE1, WFS1, WHAMM, WHR1, WHRN, WIF1, WIPF2, WIPI1, WIPI2, WIZ, WNK1, WNT10A, WNT10B,
WNT11, WNT16, WNT6, WNT7B, WRAP53, WRAP73, WRN, WRNIP1, WSB1, WSB2, WTAP, WWOX, WWP1, WWP2, WWTR1, XAB2, XAF1, XBP1, XIAP, XK, XKR5, XKR8, XPA, XPC, XPNPEP1,
XPNPEP3, XPO1, XPO4, XPO5, XPO6, XPO7, XPOT, XRCC1, XRCC2, XRCC3, XRCC4, XRCC5, XRCC6, XRN1, XRN2, XRRA1, XTBD1, XXYLT1, XYLB, XYLT1, XYLT2, YAE1, YAF2, YARS1, YARS2,
YBEY, YBX1, YBX2, YBX3, YDJC, YEATS2, YEATS4, YES1, YIF1A, YIF1B, YIPF1, YIPF2, YIPF3, YIPF4, YIPF5, YIPF6, YJU2, YJU2B, YKT6, YLPM1, YME1L1, YOD1, YPEL1, YPEL2, YPEL3,
YPEL4, YPEL5, YRDC, YTHDC1, YTHDC2, YTHDF1, YTHDF2, YTHDF3, YWHAB, YWHAE, YWHAG, YWHAH, YWHAQ, YY1, ZBED3, ZBED4, ZBED5, ZBED6, ZBP1, ZBTB1, ZBTB10, ZBTB11, ZBTB12, ZBTB14, ZBTB17,
ZBTB18, ZBTB2, ZBTB22, ZBTB24, ZBTB25, ZBTB26, ZBTB3, ZBTB32, ZBTB33, ZBTB34, ZBTB38, ZBTB39, ZBTB4, ZBTB40, ZBTB41, ZBTB42, ZBTB43, ZBTB44, ZBTB45, ZBTB48, ZBTB49, ZBTB5, ZBTB6, ZBTB7A, ZBTB7B,
ZBTB9, ZC2HC1C, ZC3H10, ZC3H11A, ZC3H12C, ZC3H13, ZC3H14, ZC3H15, ZC3H18, ZC3H3, ZC3H4, ZC3H6, ZC3H7A, ZC3H7B, ZC3H8, ZC3HAV1, ZC3HAV1L, ZC3HC1, ZC4H2, ZCCHC10, ZCCHC17, ZCCHC18, ZCCHC2, ZCCHC4, ZCCHC7,
ZCCHC8, ZCCHC9, ZCRB1, ZCWPW1, ZDHHC1, ZDHHC12, ZDHHC13, ZDHHC14, ZDHHC16, ZDHHC17, ZDHHC18, ZDHHC2, ZDHHC20, ZDHHC21, ZDHHC23, ZDHHC24, ZDHHC3, ZDHHC4, ZDHHC5, ZDHHC7, ZDHHC8, ZDHHC9, ZEB1, ZEB2, ZER1,
ZFAND1, ZFAND2A, ZFAND2B, ZFAND3, ZFAND4, ZFAND5, ZFAND6, ZFAT, ZFC3H1, ZFHX2, ZFHX3, ZFP1, ZFP14, ZFP28, ZFP3, ZFP30, ZFP36, ZFP36L1, ZFP36L2, ZFP41, ZFP62, ZFP64, ZFP69, ZFP82, ZFP90,
ZFP91, ZFPL1, ZFPM1, ZFR, ZFR2, ZFTA, ZFTRAF1, ZFX, ZFYVE1, ZFYVE16, ZFYVE19, ZFYVE21, ZFYVE26, ZFYVE27, ZGRF1, ZHX1, ZHX2, ZHX3, ZIC5, ZKSCAN1, ZKSCAN3, ZKSCAN5, ZKSCAN7, ZKSCAN8, ZMAT1,
ZMAT2, ZMAT3, ZMAT5, ZMIZ1, ZMIZ2, ZMPSTE24, ZMYM1, ZMYM2, ZMYM3, ZMYM4, ZMYM5, ZMYM6, ZMYND10, ZMYND11, ZMYND12, ZMYND19, ZMYND8, ZNF106, ZNF12, ZNF142, ZNF143, ZNF146, ZNF148, ZNF169, ZNF175,
ZNF18, ZNF180, ZNF182, ZNF184, ZNF189, ZNF2, ZNF202, ZNF205, ZNF207, ZNF208, ZNF212, ZNF213, ZNF219, ZNF22, ZNF235, ZNF236, ZNF239, ZNF24, ZNF248, ZNF250, ZNF251, ZNF253, ZNF260, ZNF263, ZNF266,
ZNF267, ZNF274, ZNF275, ZNF276, ZNF277, ZNF280B, ZNF280C, ZNF280D, ZNF281, ZNF282, ZNF292, ZNF296, ZNF3, ZNF316, ZNF318, ZNF319, ZNF32, ZNF322, ZNF324, ZNF326, ZNF335, ZNF341, ZNF346, ZNF362, ZNF365,
ZNF367, ZNF382, ZNF383, ZNF384, ZNF394, ZNF395, ZNF397, ZNF398, ZNF407, ZNF408, ZNF410, ZNF414, ZNF420, ZNF423, ZNF426, ZNF428, ZNF43, ZNF436, ZNF438, ZNF442, ZNF443, ZNF444, ZNF445, ZNF446, ZNF449,
ZNF451, ZNF467, ZNF473, ZNF48, ZNF496, ZNF507, ZNF511, ZNF512, ZNF513, ZNF516, ZNF518A, ZNF519, ZNF524, ZNF526, ZNF560, ZNF563, ZNF565, ZNF566, ZNF567, ZNF574, ZNF579, ZNF580, ZNF585A, ZNF592, ZNF593,
ZNF595, ZNF597, ZNF598, ZNF605, ZNF606, ZNF608, ZNF609, ZNF613, ZNF616, ZNF622, ZNF627, ZNF628, ZNF629, ZNF638, ZNF639, ZNF644, ZNF646, ZNF653, ZNF655, ZNF664, ZNF665, ZNF667, ZNF668, ZNF669, ZNF672,
ZNF676, ZNF687, ZNF688, ZNF689, ZNF691, ZNF692, ZNF7, ZNF703, ZNF706, ZNF707, ZNF710, ZNF717, ZNF726, ZNF729, ZNF740, ZNF746, ZNF76, ZNF761, ZNF768, ZNF771, ZNF777, ZNF780A, ZNF780B, ZNF784, ZNF786,
ZNF787, ZNF790, ZNF799, ZNF8, ZNF800, ZNF821, ZNF827, ZNF830, ZNF839, ZNF846, ZNF865, ZNF878, ZNF91, ZNF93, ZNFX1, ZNG1A, ZNHIT1, ZNHIT2, ZNHIT3, ZNHIT6, ZNRD2, ZNRF1, ZNRF2, ZNRF3, ZPBP,
ZPBP2, ZPR1, ZRANB2, ZRANB3, ZRSR2, ZRSR2P1, ZSCAN10, ZSCAN2, ZSCAN20, ZSCAN21, ZSCAN22, ZSCAN26, ZSCAN29, ZSWIM1, ZSWIM2, ZSWIM3, ZSWIM4, ZSWIM5, ZSWIM6, ZSWIM7, ZSWIM8, ZSWIM9, ZUP1, ZW10, ZWILCH,
ZWINT, ZXDC, ZYG11B, ZYX, ZZEF1, ZZZ3

Set: SIN3A_CH12.LX_mm9_1
